microRNA set: ENTPD3
Species: Homo sapiens
Database: miEAA, miRTarBase mature

microRNAs (2):
hsa-miR-192-5p hsa-miR-335-5p
